# double-stranded telomeric DNA binding

Organism: Schizosaccharomyces pombe
Source: Gene Ontology annotations
Aspect: molecular function
Evidence codes: IBA biological aspect of ancestor; IDA direct assay

Binding to double-stranded telomere-associated DNA.

Genes annotated directly (3):
- taz1 (telomere length regulator): enables, IDA PMID:10572167
- tbf1 (DNA-binding factor Trf1): enables, IDA PMID:17977837; IDA PMID:38677290; IBA
- rad50 (DNA repair protein Rad50): enables, IBA

Identifier: GO:0003691
Parent terms: is a double-stranded DNA binding; is a telomeric repeat DNA binding
